Angiosarcoma of the breast
Homo sapiens, Enrichr library Rare Diseases GeneRIF ARCHS4 Predictions

Set type: genes associated with a disease
Resource: https://www.ncbi.nlm.nih.gov/gene/about-generif

Genes (200):
CHERP RAB11FIP5 SMTN TBC1D9B SDF4 ITGB1 GANAB MYO1C FLNB HDAC7 EPHB4 ABCC1 RASIP1 MCAM SNRNP70 CDH5 SND1 NUMA1 NDST1 ACVRL1 AEBP1 POM121 NOTCH4 FKBP10 ITPR3
HNRNPUL1 ACTN4 VGLL3 TAOK2 ASXL1 TRRAP AKT1 ADAM15 UBR4 GATA4 NOTCH2 HEG1 POLG NFE2L1 TNS2 KIRREL1 FUBP3 DLL4 UNC5B CHI3L1 TRIO GNG12 HMGXB3 ERGIC1 EPAS1
RUSF1 ARFGAP1 OBSL1 LRRC59 ARHGEF17 ADGRF5 CDC42EP1 SHC1 BCAR1 MMRN2 CNOT12 RYK JAG2 GJA4 UBE3C SPG7 MPRIP ATP11A APLN MBTPS1 SMG5 ERF LAMA5 HSPG2 CCN1
PCDH12 PRRC2A CTNNA1 CLUH AMHR2 SLC4A2 LRP5 RNF40 CIC TPM4 ROBO4 BCAR3 AKR7A2P1 GCN1 INF2 SEC61A1 PTPRB GALNT2 ABL1 CDC42BPB LAMB1 NID1 TGFBR2 MAFK CANX
ANKRD52 EIF3B SYMPK SURF4 SCARB1 RAI1 SERPINA5 ACIN1 CHPF ADAMTS9 CD93 NR4A1 RRBP1 MOGS ECE1 PLXND1 SRCAP OSMR SELENON PRPF8 LAMB2 PTPN11 CH507-42P11.8 RHOB INPPL1
LAMC1 SRRM2 PLOD1 HDLBP MOV10 ZC3H7B COL18A1 CLIC4 HUWE1 MYBBP1A SLC12A4 APP NCOR2 SLC39A7 EIF4G1 CAPN2 URB1 RPTOR PALM2AKAP2 CALR MAGEB3 IL6ST KIFC3 NRP1 GTF3C1
SERPINH1 LYVE1 LTBP3 AFAP1L1 NDRG1 ATXN2L DOCK6 MYH9 NIBAN2 TMEM26 PTBP1 COL4A1 SPTBN1 INTS1 ESYT2 ADAM9 GRB10 TIE1 JCAD ITPRIP AC006116.14 BMP1 FSCN1 FNDC3B CPD
PKM LDLR CHPF2 COL4A2 SUPT6H LONP1 BLTP2 INHA SEC16A FOSL2 MMP14 BHLHE40 PIEZO1 ZNF395 PVR DNM2 EGFR ZDHHC5 BCL6B CHST3 FAM120A SNX33 KDM5C SRPX TANC1
